Organism: Gallus gallus
Source: Gene Ontology annotations
Aspect: cellular component
Evidence codes: IEA electronic annotation

Genes annotated directly: part of, IEA (16):
A0A8V0YL44, AP1B1, AP1M1, AP2A2, AP2B1, AP2M1, AP3B1, AP3M1, AP3M2, AP4B1, AP4M1, AP5M1, LOC101748987, SGIP1, STON1, STON2

Further genes annotated to more specific terms (10):
TBC1D5 CLBA1 AFTPH AP1S3 AP1S2 SLC18A3 AP1G1 EPS15 LOC107050649 AP2S1

GO term: clathrin adaptor complex
A membrane coat adaptor complex that links clathrin to a membrane.
Identifier: GO:0030131
Parent terms: is a AP-type membrane coat adaptor complex; part of clathrin coat
Child terms with annotated genes: AP-1 adaptor complex (10); AP-2 adaptor complex (9)
